amp
Homo sapiens, Harmonizome dataset Phosphosite Textmining Biological Term Annotations

Set type: biological term
Association: protein-biological term associations by occurrence of biological term in abstracts of publications describing phosphosite on protein
Measurement: association by text-mining

Genes (119):
- ACACA (acetyl-CoA carboxylase alpha)
- ACACB (acetyl-CoA carboxylase beta)
- ADCY2 (adenylate cyclase 2)
- ADCY6 (adenylate cyclase 6)
- ADRB2 (adrenoceptor beta 2)
- AKT1 (AKT serine/threonine kinase 1)
- AQP2 (aquaporin 2)
- ATF1 (activating transcription factor 1)
- ATF2 (activating transcription factor 2)
- ATM (ATM serine/threonine kinase)
- BAD (BCL2 associated agonist of cell death)
- BRAF (B-Raf proto-oncogene, serine/threonine kinase)
- BRSK1 (BR serine/threonine kinase 1)
- BRSK2 (BR serine/threonine kinase 2)
- CAD (carbamoyl-phosphate synthetase 2, aspartate transcarbamylase, and dihydroorotase)
- CAPN2 (calpain 2)
- CASK (calcium/calmodulin dependent serine protein kinase)
- CASP9 (caspase 9)
- CCND3 (cyclin D3)
- CFTR (CF transmembrane conductance regulator)
- CIITA (class II major histocompatibility complex transactivator)
- CLDN5 (claudin 5)
- CREB1 (cAMP responsive element binding protein 1)
- CREBBP (CREB binding lysine acetyltransferase)
- CREM (cAMP responsive element modulator)
- CRTC2 (CREB regulated transcription coactivator 2)
- CRYAB (crystallin alpha B)
- CTNNB1 (catenin beta 1)
- DRD1 (dopamine receptor D1)
- EEF2 (eukaryotic translation elongation factor 2)
- EIF4E (eukaryotic translation initiation factor 4E)
- EIF4EBP1 (eukaryotic translation initiation factor 4E binding protein 1)
- ELK1 (ETS transcription factor ELK1)
- ENPP2 (ectonucleotide pyrophosphatase/phosphodiesterase 2)
- EPB41 (erythrocyte membrane protein band 4.1)
- ESR1 (estrogen receptor 1)
- FBP1 (fructose-bisphosphatase 1)
- FOXO3 (forkhead box O3)
- FXYD1 (FXYD domain containing ion transport regulator 1)
- GABBR2 (gamma-aminobutyric acid type B receptor subunit 2)
- GABRB3 (gamma-aminobutyric acid type A receptor subunit beta3)
- GBF1 (golgi brefeldin A resistant guanine nucleotide exchange factor 1)
- GCM1 (GCM transcription factor 1)
- GNA13 (G protein subunit alpha 13)
- GNAI2 (G protein subunit alpha i2)
- GNAZ (G protein subunit alpha z)
- GP1BB (glycoprotein Ib platelet subunit beta)
- GRIA1 (glutamate ionotropic receptor AMPA type subunit 1)
- GSK3A (glycogen synthase kinase 3 alpha)
- GSK3B (glycogen synthase kinase 3 beta)
- H1-1 (H1.1 linker histone, cluster member)
- HMGCR (3-hydroxy-3-methylglutaryl-CoA reductase)
- HNF4A (hepatocyte nuclear factor 4 alpha)
- HTR1A (5-hydroxytryptamine receptor 1A)
- ID1 (inhibitor of DNA binding 1)
- IRS1 (insulin receptor substrate 1)
- ITPR1 (inositol 1,4,5-trisphosphate receptor type 1)
- JUN (Jun proto-oncogene, AP-1 transcription factor subunit)
- KCNQ2 (potassium voltage-gated channel subfamily Q member 2)
- KSR1 (kinase suppressor of ras 1)
- LAT (linker for activation of T cells)
- LCK (LCK proto-oncogene, Src family tyrosine kinase)
- LIPE (lipase E, hormone sensitive type)
- MAP3K5 (mitogen-activated protein kinase kinase kinase 5)
- MAPK1 (mitogen-activated protein kinase 1)
- MAPK14 (mitogen-activated protein kinase 14)
- MAPK3 (mitogen-activated protein kinase 3)
- MAPKAPK2 (MAPK activated protein kinase 2)
- MECP2 (methyl-CpG binding protein 2)
- MEF2D (myocyte enhancer factor 2D)
- MLXIPL (MLX interacting protein like)
- MOS (MOS proto-oncogene, serine/threonine kinase)
- MTOR (mechanistic target of rapamycin kinase)
- NCOA1 (nuclear receptor coactivator 1)
- NKX2-1 (NK2 homeobox 1)
- NME1 (NME/NM23 nucleoside diphosphate kinase 1)
- NOS3 (nitric oxide synthase 3)
- NTRK1 (neurotrophic receptor tyrosine kinase 1)
- NTRK2 (neurotrophic receptor tyrosine kinase 2)
- NUAK1 (NUAK family kinase 1)
- PAK1 (p21 (RAC1) activated kinase 1)
- PAK2 (p21 (RAC1) activated kinase 2)
- PDE3B (phosphodiesterase 3B)
- PDE4B (phosphodiesterase 4B)
- PDE4C (phosphodiesterase 4C)
- PDE4D (phosphodiesterase 4D)
- PDPK1 (3-phosphoinositide dependent protein kinase 1)
- PFKFB1 (6-phosphofructo-2-kinase/fructose-2,6-biphosphatase 1)
- PFKFB3 (6-phosphofructo-2-kinase/fructose-2,6-biphosphatase 3)
- PHOX2A (paired like homeobox 2A)
- PJA2 (praja ring finger ubiquitin ligase 2)
- PLCL1 (phospholipase C like 1 (inactive))
- PLD1 (phospholipase D1)
- PLEC (plectin)
- POU1F1 (POU class 1 homeobox 1)
- PPARA (peroxisome proliferator activated receptor alpha)
- PRKAA1 (protein kinase AMP-activated catalytic subunit alpha 1)
- PRKAA2 (protein kinase AMP-activated catalytic subunit alpha 2)
- PRKAB1 (protein kinase AMP-activated non-catalytic subunit beta 1)
- PRKCD (protein kinase C delta)
- PSMC5 (proteasome 26S subunit, ATPase 5)
- PYGM (glycogen phosphorylase, muscle associated)
- RAF1 (Raf-1 proto-oncogene, serine/threonine kinase)
- RARA (retinoic acid receptor alpha)
- RPS6 (ribosomal protein S6)
- RPS6KB1 (ribosomal protein S6 kinase B1)
- RXRA (retinoid X receptor alpha)
- SLC10A1 (solute carrier family 10 member 1)
- SNAPIN (SNAP associated protein)
- SNRK (SNF related kinase)
- SOX9 (SRY-box transcription factor 9)
- SRC (SRC proto-oncogene, non-receptor tyrosine kinase)
- TBXA2R (thromboxane A2 receptor)
- TH (tyrosine hydroxylase)
- TNNI3 (troponin I3, cardiac type)
- TP53 (tumor protein p53)
- TSC2 (TSC complex subunit 2)
- VASP (vasodilator stimulated phosphoprotein)
- ZAP70 (zeta chain of T cell receptor associated protein kinase 70)
